# parturition

Organism: Bos taurus
Source: Gene Ontology annotations
Aspect: biological process
Evidence codes: ISS sequence or structural similarity

The reproductive process in which the parent is separated from its offspring either by giving birth to live young or by laying eggs.

Genes annotated directly (1):
- HPGD (15-hydroxyprostaglandin dehydrogenase): involved in, ISS

Further genes annotated to more specific terms (1):
- OXTR (oxytocin receptor)

Identifier: GO:0007567
Synonyms: giving birth
Parent terms: is a multi-organism reproductive process; is a multi-multicellular organism process
Child terms with annotated genes: fetal process involved in parturition (1)
